Organism: Homo sapiens
Source: Harmonizome dataset HPO Gene-Disease Associations
Set type: phenotype
Association: gene-phenotype associations by mapping disease genes to disease phenotypes
Measurement: association by data aggregation

Genes (60):
ADAMTS2 ALDH18A1 ATP6V0A2 ATP7A B3GALT6 B3GAT3 BAZ1B BRAF CD96 CLIP2 COL3A1 EFEMP2 ELN EXT1 EZH2 FBLN5 FGF20 FGFR2 FGFR3 FIG4 FOXC1 GGCX GORAB GSN GTF2I
GTF2IRD1 HPGD HRAS IFT43 KRAS LIMK1 LTBP4 MAP2K1 MAP2K2 MEGF8 MGP MRPS16 MRPS22 NAA10 NBAS NPR2 NSD1 OSMR PEX1 PITX2 PLOD1 PTDSS1 PYCR1 RFC2 RPS6KA3
SLC2A10 SLC6A8 SLC7A7 SRD5A3 TBL2 TRPS1 VIPAS39 VPS33B WDR19 ZNF469

Gene list: cutis laxa
A skin disease characterized by skin that is loose, hanging, wrinkled and lacking in elasticity; it can also affect connective tissue in other parts of the body, including the heart, blood vessels, joints, intestines and lungs. (Human Disease Ontology, DOID_3144)
Link: http://compbio.charite.de/hpoweb/showterm?id=HP:0000973
